Compound: naftopidil
Species: Rattus norvegicus
Database: DrugCentral

Targets (6):
- Adra2b (adrenoceptor alpha 2B): pKi 5.8; gpcr
- Adra1d (adrenoceptor alpha 1D): pKi 7.41; gpcr
- Adra1a (adrenoceptor alpha 1A): pKi 7.41; gpcr
- Adra1b (adrenoceptor alpha 1B): pKi 7.41; gpcr
- Adra2a (adrenoceptor alpha 2A): pKi 5.8; gpcr
- Adra2c (adrenoceptor alpha 2C): pKi 5.8; gpcr
